Organism: Homo sapiens
Source: Harmonizome dataset GO Biological Process Annotations
Set type: biological process
Association: gene-biological process associations from curated gene annotations
Measurement: association by literature curation

Genes (11):
ALAS1 ALAD HMBS EIF2AK1 CPOX UROD FECH PPOX IREB2 UROS ALAS2

Gene set: protoporphyrinogen ix metabolic process
The chemical reactions and pathways involving protoporphyrinogen IX, the specific substrate for the enzyme ferrochelatase, which catalyzes the insertion of iron to form protoheme. It is probably also the substrate for chlorophyll formation. (Gene Ontology, GO_0046501)
Link: http://amigo.geneontology.org/amigo/term/GO:0046501
